Gene set: PAF1
Species: Homo sapiens
Database: Harmonizome dataset NURSA Protein-Protein Interactions
Description: Paf1, RNA polymerase II associated factor, homolog (S. cerevisiae). This gene encodes a subunit of the polymerase associated factor (PAF1) complex. The PAF1 complex interacts with RNA polymerase II and plays a role in transcription elongation as well as histone modifications including ubiquitylation and methylation. Alternatively spliced transcript variants encoding multiple isoforms have been observed for this gene. [provided by RefSeq, Feb 2012] (NCBI Entrez Gene Database, 54623)
Link: http://www.ncbi.nlm.nih.gov/gene/54623
Set type: interacting protein
Association: protein-protein associations by co-occurrence of proteins in complexes recovered using IP-MS
Measurement: protein complex by immuno-precipitation followed by mass spectrometry

Genes (4):
- CDC73 (cell division cycle 73)
- CTR9 (CTR9 component of Paf1/RNA polymerase II complex)
- LEO1 (LEO1 component of Paf1/RNA polymerase II complex)
- SKIC8 (SKI8 subunit of superkiller complex)
